response to organic cyclic compound
Homo sapiens, miEAA, miRPathDB GO Biological process mature

microRNAs (78):
- hsa-let-7c-5p
- hsa-let-7f-2-3p
- hsa-miR-1-3p
- hsa-miR-101-3p
- hsa-miR-1181
- hsa-miR-124-3p
- hsa-miR-125a-5p
- hsa-miR-125b-5p
- hsa-miR-126-3p
- hsa-miR-133a-3p
- hsa-miR-133b
- hsa-miR-135a-5p
- hsa-miR-138-5p
- hsa-miR-140-5p
- hsa-miR-143-3p
- hsa-miR-144-3p
- hsa-miR-145-5p
- hsa-miR-146a-5p
- hsa-miR-1471
- hsa-miR-153-3p
- hsa-miR-155-5p
- hsa-miR-16-1-3p
- hsa-miR-181a-5p
- hsa-miR-182-5p
- hsa-miR-18a-5p
- hsa-miR-196b-5p
- hsa-miR-199a-5p
- hsa-miR-19a-3p
- hsa-miR-200a-3p
- hsa-miR-200b-3p
- hsa-miR-200c-3p
- hsa-miR-203a-3p
- hsa-miR-204-5p
- hsa-miR-205-5p
- hsa-miR-206
- hsa-miR-21-5p
- hsa-miR-212-3p
- hsa-miR-214-3p
- hsa-miR-22-3p
- hsa-miR-221-3p
- hsa-miR-222-3p
- hsa-miR-223-3p
- hsa-miR-224-5p
- hsa-miR-23a-3p
- hsa-miR-23b-3p
- hsa-miR-26a-5p
- hsa-miR-26b-5p
- hsa-miR-27a-3p
- hsa-miR-27a-5p
- hsa-miR-27b-3p
- hsa-miR-29a-3p
- hsa-miR-29b-3p
- hsa-miR-29c-3p
- hsa-miR-320c
- hsa-miR-33a-5p
- hsa-miR-33b-5p
- hsa-miR-34a-3p
- hsa-miR-34a-5p
- hsa-miR-34b-5p
- hsa-miR-34c-5p
- hsa-miR-422a
- hsa-miR-4256
- hsa-miR-4278
- hsa-miR-429
- hsa-miR-448
- hsa-miR-449a
- hsa-miR-451a
- hsa-miR-4750-3p
- hsa-miR-488-5p
- hsa-miR-494-3p
- hsa-miR-5003-5p
- hsa-miR-574-3p
- hsa-miR-6074
- hsa-miR-6826-5p
- hsa-miR-9-3p
- hsa-miR-9-5p
- hsa-miR-92a-3p
- hsa-miR-96-5p
